Organism: Homo sapiens
Source: Enrichr library DisGeNET
Set type: genes associated with a disease
Resource: https://www.disgenet.org

Genes (36):
ACVR1 AKT1 AKT2 ATN1 ATRX CDK4 CDKN2A CEBPA CENPC CHEK1 CPM DAXX DDIT3 DDR2 EGFR ERBB2 FOXP1 FRS2 FSD1 FSD1L GRIN2C HMGA2 HTR1E JUN KNTC1
MDM2 MIR206 NANS PLIN1 SAT2 SMC5 SYT1 TERT TNKS TP53 TSPAN31

Gene set: Atypical Lipoma
